cfa-miR-664
Canis lupus familiaris, miRDB v6.0

Method: targets predicted by MirTarget, scored from 50 to 100; a score above 80 is most likely real

Predicted targets, score 80 to 90 (7):
- ACOT12 (acyl-CoA thioesterase 12)
- GIGYF2 (GRB10 interacting GYF protein 2)
- POLR2C (RNA polymerase II subunit C)
- SLC1A3 (solute carrier family 1 member 3)
- SLC5A6 (solute carrier family 5 member 6)
- TSTD3 (thiosulfate sulfurtransferase like domain containing 3)
- USP27X (ubiquitin specific peptidase 27 X-linked)

Predicted targets, score 90 to 100 (2):
- MAP3K5 (mitogen-activated protein kinase kinase kinase 5)
- SYT6 (synaptotagmin 6)

Transcript models since retired from RefSeq, score 80 or more (27):
XM_005615425, XM_005622962, XM_005630129, XM_005630639, XM_005635857, XM_005635858, XM_005637700, XM_005641023, XM_014106497, XM_014110403, XM_014111451, XM_014111485, XM_014111499, XM_014111515, XM_014113379, XM_014120524, XM_014120525, XM_014120526, XM_014120527, XM_014120528, XM_014120529, XM_014120704, XM_014120706, XM_014120707, XM_014120708,
XM_014120876, XM_856542
